Transcription factor: MEF2A (myocyte enhancer factor 2A)
Organism: Homo sapiens
Source: TFLink, small- and large-scale evidence (part 1 of 2)

Targets (4704):
AAGAB AAMDC AAMP AAR2 AARS1 AARS2 ABCA10 ABCA4 ABCA5 ABCA6 ABCB10 ABCD2 ABCD3 ABCD4 ABHD13 ABHD17B ABHD17C ABHD3 ABHD4 ABHD6 ABI1 ABI2 ABLIM1 ABR ABTB2
ACADM ACBD4 ACBD5 ACBD6 ACKR3 ACOT13 ACOT7 ACOX3 ACP2 ACSF3 ACSL1 ACTB ACTG1 ACTL6A ACTR10 ACTR3 ADA2 ADAM17 ADAM22 ADAM28 ADAMTS12 ADAMTS17 ADAMTS6 ADAP1 ADAP2
ADAR ADARB1 ADARB2 ADAT2 ADAT3 ADD1 ADD3 ADGRB3 ADGRD1 ADGRE3 ADGRG1 ADGRL2 ADH5 ADHFE1 ADK ADNP ADPGK ADPRHL1 ADPRS ADRA1B ADRA1D ADRM1 ADTRP AFF3 AFG2B
AFTPH AGA AGBL5 AGFG1 AGO1 AGO2 AGPAT2 AGPAT4 AGPAT5 AGTPBP1 AHCY AHDC1 AHI1 AHNAK AHRR AHSA2P AICDA AIDA AIG1 AJUBA AKAP1 AKAP11 AKAP13 AKAP5 AKAP6
AKAP7 AKAP8 AKAP8L AKIRIN1 AKIRIN2 AKNA AKR1B1 AKR1B15 AKR1D1 ALAS1 ALCAM ALDH1A2 ALDH6A1 ALDH7A1 ALDOA ALG1 ALG10 ALG10B ALG12 ALG14 ALG8 ALKBH2 ALKBH3 ALKBH4 ALOX5AP
ALOXE3 ALPL ALYREF AMBRA1 AMD1 AMDHD2 AMFR AMN1 AMOTL2 AMPD1 AMPD3 AMZ2 ANAPC11 ANAPC13 ANAPC16 ANGPTL6 ANK1 ANKMY1 ANKMY2 ANKRD1 ANKRD11 ANKRD13A ANKRD13B ANKRD13C ANKRD13C-DT
ANKRD13D ANKRD16 ANKRD17 ANKRD24 ANKRD28 ANKRD31 ANKRD33B ANKRD34A ANKRD36B ANKRD37 ANKRD40 ANKRD6 ANKS1B ANLN ANO5 ANO6 ANP32E ANTXR2 ANXA1 ANXA11 ANXA2R ANXA4 ANXA6 AOPEP AP1B1
AP1S2 AP1S3 AP2A2 AP2B1 AP2M1 AP2S1 AP3B1 AP3D1 AP3M2 AP3S2 AP4B1 AP4E1 AP4M1 AP5M1 AP5S1 AP5Z1 APBA3 APBB1IP APEH APELA APEX2 APH1A APH1B API5 APOBEC3C
APOBEC3D APOBR APOC2 APOC4 APOE APOLD1 APOM APOO APPL2 APRT APTX AQP1 AQP7 AQP8 AQR ARAP1 ARAP2 ARB2A ARF6 ARFGAP1 ARFGAP2 ARFGEF1 ARFIP1 ARFRP1 ARG2
ARGLU1 ARHGAP10 ARHGAP15 ARHGAP21 ARHGAP24 ARHGAP25 ARHGAP26 ARHGAP30 ARHGAP31 ARHGAP42 ARHGAP45 ARHGDIB ARHGEF1 ARHGEF12 ARHGEF17 ARHGEF2 ARHGEF3 ARHGEF37 ARHGEF7 ARHGEF9 ARID1A ARID1B ARID2 ARID3A ARID3B
ARID4B ARID5A ARID5B ARIH2 ARK2N ARL14EP ARL14EPL ARL15 ARL2 ARL2-SNX15 ARL5A ARL5B ARL6IP1 ARL6IP4 ARL6IP5 ARL8B ARMC1 ARMCX5 ARMCX6 ARMH1 ARMH3 ARNT ARPC3 ARPC5L ARPP19
ARRDC2 ARRDC3 ARSB ARSI ARSJ ARSK ART1 ART4 ART5 ARVCF ASAP1 ASB1 ASB16 ASB2 ASB8 ASCC1 ASF1A ASH1L ASMTL ASPH ASTL ASXL1 ATAD2B ATAD3A ATAD5
ATF3 ATF6 ATF7-NPFF ATF7IP ATG10 ATG101 ATG16L1 ATL1 ATL2 ATL3 ATM ATMIN ATN1 ATP10D ATP11C ATP13A4 ATP1A1 ATP2B1 ATP2C1 ATP5F1D ATP5F1E ATP5MC3 ATP5ME ATP5PF ATP6AP1L
ATP6V0A1 ATP6V0A2 ATP6V0D1 ATP6V0E2 ATP6V1A ATP6V1E2 ATP7A ATP8A1 ATP8B4 ATPAF1 ATR ATRAID ATRIP ATRX ATXN1 ATXN10 ATXN1L ATXN2L ATXN7 ATXN7L3 AUP1 AURKAIP1 AVPI1 AXIN2 AXL
AZI2 B2M B3GALT4 B3GAT3 B3GLCT B4GALT6 B4GALT7 BABAM1 BABAM2 BACH2 BAG3 BAG6 BAHCC1 BAIAP2 BAK1 BANF1 BANK1 BARD1 BATF BAX BAZ1B BAZ2A BBIP1 BBOF1 BBS10
BCAP29 BCAR1 BCAR3 BCAS1 BCAS2 BCAS3 BCAS4 BCAT1 BCL10 BCL2 BCL2A1 BCL2L1 BCL2L13 BCL2L2 BCL9L BCLAF1 BDKRB1 BEND3 BEND6 BET1L BFAR BFSP2 BHLHE40 BICRA BIRC2
BIRC3 BKGD BLMH BLNK BLOC1S1 BLOC1S5 BLOC1S5-TXNDC5 BLTP2 BLTP3A BLVRA BMP2K BMP7 BMPR1A BMS1 BNC2 BNIP1 BNIP3 BNIP5 BOD1L1 BOLA1 BOLA3 BOP1 BORCS5 BORCS7 BORCS7-ASMT
BORCS8 BPTF BRCC3 BRD10 BRD3 BRD4 BRD7 BRF2 BRIP1 BRMS1L BROX BRPF3 BRWD1 BSCL2 BSDC1 BSG BTBD1 BTBD19 BTF3L4 BTG1 BTG2 BTK BTLA BTRC BUB1
BUB1B BYSL BZW2 C10orf71 C11orf24 C11orf68 C11orf71 C11orf98 C12orf42 C12orf43 C12orf56 C12orf57 C12orf76 C16orf54 C17orf75 C18orf21 C18orf32 C19orf38 C19orf48P C1D C1orf159 C1orf185 C1QTNF9 C1RL C21orf58
C21orf91 C2CD3 C2CD5 C2orf42 C2orf76 C2orf81 C2orf92 C3AR1 C3orf86P C4orf54 C5orf15 C5orf22 C5orf34 C6orf141 C6orf47 C6orf52 C6orf62 C6orf89 C8G C8orf33 C8orf58 C9 C9orf43 C9orf72 CA11
CA13 CA8 CAAP1 CAB39 CABLES2 CABYR CACNA1D CACNB3 CACYBP CAGE1 CALCB CALCOCO2 CALD1 CALHM5 CALM1 CALM2 CALM3 CALR CAMK2A CAMK2D CAMK4 CAMLG CAMTA1 CAND2 CAP1
CAPN1 CAPN10 CAPRIN1 CAPRIN2 CAPS2 CARD19 CARD8 CARHSP1 CARMIL2 CARS2 CASKIN2 CASP3 CASP6 CASP8 CASP9 CAST CAT CATSPERD CAV1 CBFA2T3 CBL CBLL1 CBX3 CBX5 CBY2
CCAR1 CCAR2 CCDC102A CCDC102B CCDC106 CCDC107 CCDC117 CCDC12 CCDC121 CCDC126 CCDC13 CCDC134 CCDC136 CCDC138 CCDC141 CCDC142 CCDC15 CCDC150 CCDC157 CCDC159 CCDC174 CCDC25 CCDC28A CCDC28A-AS1 CCDC57
CCDC59 CCDC6 CCDC63 CCDC68 CCDC69 CCDC7 CCDC71 CCDC80 CCDC85A CCDC86 CCDC88A CCDC88B CCDC88C CCDC90B CCDC97 CCHCR1 CCL15 CCL15-CCL14 CCL17 CCL22 CCL25 CCL3 CCL3L1 CCL4 CCL5
CCM2 CCN1 CCN2 CCNB1IP1 CCNC CCND2 CCND3 CCNDBP1 CCNE2 CCNI CCNL1 CCNT1 CCNT2 CCNYL1 CCP110 CCR1 CCR4 CCR5 CCR7 CCR9 CCRL2 CCSER2 CCT4 CCT6A CCT6B
CCT8 CD101 CD164 CD180 CD19 CD22 CD226 CD24 CD274 CD28 CD2AP CD2BP2 CD300LB CD36 CD37 CD38 CD4 CD44 CD48 CD52 CD53 CD55 CD58 CD63 CD68
CD69 CD70 CD72 CD74 CD79A CD80 CD83 CD86 CDADC1 CDC123 CDC14B CDC25C CDC37 CDC37L1 CDC42 CDC42SE1 CDC42SE2 CDC73 CDCA3 CDCA4 CDCA5 CDCA8 CDH17 CDH18 CDH3
CDIPT CDK11A CDK11B CDK12 CDK13 CDK14 CDK17 CDK4 CDK5R1 CDK5RAP1 CDK5RAP2 CDK5RAP3 CDK9 CDKAL1 CDKN1B CDKN2AIP CDKN2C CDS2 CDV3 CEACAM19 CEACAM21 CEBPA CELF1 CELF4 CEMIP
CENPA CENPBD1P CENPC CENPI CENPK CENPM CENPO CENPP CENPQ CENPS CENPS-CORT CENPU CEP112 CEP128 CEP135 CEP295 CEP44 CEP57 CEP63 CEP95 CEP97 CERT1 CES2 CETN3 CFAP20
CFAP298-TCP10L CFAP418 CFAP57 CFAP58 CFAP97 CFHR4 CFL1 CFL2 CFLAR CGGBP1 CHAF1A CHAMP1 CHCHD2 CHCT1 CHD1 CHD1L CHD2 CHD3 CHD7 CHD8 CHD9 CHFR CHIC2 CHIT1 CHML
CHMP1B CHMP2A CHMP3 CHMP4B CHMP4C CHRAC1 CHRNA6 CHST11 CHST7 CHSY1 CIAO1 CIAO2A CIAO2B CIAPIN1 CIB2 CIC CIITA CILP CIMIP5 CINP CIP2A CIPC CIRBP CISD2 CISD3
CITED2 CIZ1 CKAP2 CKAP5 CKB CKS1B CKS2 CLASP1 CLASRP CLCC1 CLDN12 CLDN6 CLDND1 CLEC16A CLEC17A CLEC2B CLEC2D CLEC6A CLEC7A CLECL1 CLIC1 CLIC4 CLIC5 CLINT1 CLIP2
CLK3 CLMB CLN3 CLNK CLOCK CLPTM1L CLPX CLTA CLTB CLTC CLUH CMC1 CMSS1 CMTR1 CNBD2 CNBP CNEP1R1 CNIH4 CNNM2 CNNM4 CNOT1 CNOT10 CNOT4 CNOT6 CNOT9
CNPPD1 CNPY2 CNPY3 CNST CNTRL COA1 COA5 COA6 COG1 COG2 COG3 COG4 COG8 COIL COL19A1 COL1A1 COL4A2 COL9A2 COLEC10 COMMD1 COMMD10 COMMD2 COMMD3 COMMD3-BMI1 COMMD4
COMMD9 COMTD1 COPA COPB1 COPS2 COPS4 COPS5 COPS6 COPS7B COPS8 COPS9 COQ4 COQ5 COQ9 CORO1A CORO1C CORO7 COTL1 COX14 COX16 COX17 COX18 COX20 COX5A COX6A1
COX7B COXFA4 CPA4 CPAMD8 CPAP CPEB3 CPEB4 CPNE2 CPNE8 CPPED1 CPS1 CPSF1 CPSF3 CPSF4 CPSF7 CPT1B CR2 CRADD CRBN CREB1 CREB3 CREB3L4 CREB5 CREBL2 CREM
CRIPT CRK CRKL CRLF2 CRLF3 CRLS1 CRYZ CS CSF2RB CSGALNACT2 CSK CSKMT CSNK1A1 CSNK1G2 CSNK2A2 CSPP1 CSRNP2 CSTF2 CSTF2T CSTF3 CSTPP1 CTBP1 CTC1 CTCF CTDSP1
CTDSPL2 CTNNA3 CTNNB1 CTNS CTR9 CTSA CTSC CTSS CTSZ CTTNBP2NL CTU1 CTU2 CUEDC1 CUEDC2 CUL3 CUL4A CUL9 CUX1 CWC27 CWF19L1 CXCL12 CXCR3 CXCR4 CXXC4 CYB561A3
CYB561D1 CYB5B CYB5D1 CYB5R4 CYBA CYBRD1 CYLD CYP20A1 CYP26A1 CYP4V2 CYREN CYRIB CYS1 CYSLTR1 CYTH1 DAAM1 DAB1 DAB2 DACT3 DAG1 DAGLB DAP DAP3 DAPK2 DAXX
DAZAP1 DAZL DBF4 DBH DBI DBP DCAF1 DCAF11 DCAF13 DCAF17 DCAF5 DCD DCHS1 DCLK2 DCLRE1B DCLRE1C DCP1A DCP1B DCPH1 DCTD DCTN5 DCTN6 DCUN1D2 DDAH1 DDHD1
DDIT4 DDN DDR1 DDR2 DDX1 DDX10 DDX18 DDX19A DDX21 DDX42 DDX46 DDX5 DDX51 DDX55 DDX59 DDX6 DEAF1 DECR1 DEDD DEF6 DEF8 DEGS1 DEK DENND1B DENND2B
DENND2D DENND3 DENND4A DENND4B DENND4C DENND5B DENR DEPP1 DERL1 DESI1 DFFA DGAT2L6 DGKA DGKD DGKH DGKZ DHPS DHRS13 DHRS3 DHRS7B DHTKD1 DHX15 DHX16 DHX29 DHX33
DHX8 DIAPH1 DICER1 DIO1 DIO2 DIP2B DIPK1A DIPK2A DIRAS1 DIS3L2 DISP3 DIXDC1 DKK2 DLGAP1 DMAP1 DMPK DMTF1 DMWD DNAAF10 DNAAF19 DNAAF2 DNAAF3 DNAAF6 DNAH17 DNAI7
DNAJA1 DNAJA2 DNAJA3 DNAJA4 DNAJB12 DNAJB13 DNAJB14 DNAJB2 DNAJB4 DNAJC1 DNAJC10 DNAJC11 DNAJC16 DNAJC2 DNAJC21 DNAJC24 DNAJC27 DNAJC8 DNASE1L3 DNLZ DNM1 DNM2 DNMBP DNMT3A DNMT3B
DNPH1 DOCK10 DOCK11 DOCK2 DOCK6 DOCK7 DOK2 DOP1A DOT1L DPF3 DPH1 DPH5 DPH7 DPP9 DPY19L4 DR1 DRAM2 DRAP1 DRG2 DROSHA DST DSTYK DTD2 DTNB DTWD1
DTX1 DTX4 DTYMK DUS1L DUSP10 DUSP12 DUSP13B DUSP16 DUSP2 DUSP22 DUSP28 DUSP4 DUSP5 DUSP6 DUSP8 DVL1 DVL2 DXO DYM DYNC1LI2 DYNC2I2 DYNLT2 DYRK1B DYSF DZIP1L
DZIP3 E2F3 E2F5 EARS2 EBI3 EBNA1BP2 ECHDC2 ECPAS ECT2 EDC4 EDEM1 EDN2 EEA1 EEF1A1 EEF1AKMT2 EEF2K EEFSEC EEIG2 EFCAB14 EFCAB7 EFHB EFHC2 EFHD1 EFNA5 EFTUD2
EGLN2 EGR1 EGR2 EGR3 EHBP1L1 EHD1 EI24 EIF1 EIF1AD EIF1B EIF2A EIF2B1 EIF2B3 EIF2B4 EIF2B5 EIF2D EIF2S3 EIF3A EIF3E EIF3F EIF3H EIF3L EIF4A2 EIF4E EIF4E2
EIF4E3 EIF4ENIF1 EIF4G1 EIF4G2 EIF4H EIF5B EIF6 EIPR1 ELAC1 ELAC2 ELAVL1 ELAVL3 ELAVL4 ELF1 ELF2 ELK4 ELL3 ELMO1 ELMO2 ELMOD3 ELOA2 ELOC ELOF1 ELOVL6 EMC3
EMC7 EMC8 EMC9 EMG1 EML2 EMP1 EMSY ENAH ENAM ENC1 ENDOG ENDOU ENO3 ENPP3 ENTPD1 ENTPD4 ENTR1 ENTREP3 EOGT EP300 EP400 EPAS1 EPB41 EPB41L2 EPB41L4B
EPC1 EPC2 EPDR1 EPHB6 EPM2A EPN1 EPOR EPRS1 EPS15 EPS8 EPS8L2 ERAL1 ERAP2 ERBIN ERC1 ERCC1 ERCC5 ERCC6L2 ERLEC1 ERLIN2 ERMARD ERMP1 ERP44 ERRFI1 ERVK3-1
ESCO1 ESCO2 ESF1 ESYT1 ESYT2 ETFBKMT ETFDH ETV5 ETV6 EVI2A EVI2B EVL EWSR1 EXD1 EXD3 EXOC2 EXOC3 EXOC3L4 EXOSC10 EXOSC3 EXOSC4 EXOSC9 EXTL2 EXTL3 EZH2
EZR F2RL3 FAAP20 FAF1 FAM110A FAM111A FAM117A FAM131A FAM133B FAM135A FAM162A FAM167A FAM174B FAM187A FAM199X FAM216A FAM221A FAM222A FAM222B FAM227B FAM228B FAM234A FAM3C FAM43A FAM50B
FAM53C FAM76B FAM81A FAM89B FAM8A1 FAM9C FAN1 FANCA FANCC FANCD2 FANCM FAP FAU FBH1 FBN1 FBRS FBRSL1 FBXL17 FBXL19 FBXL22 FBXL4 FBXL5 FBXL7 FBXL9P FBXO10
FBXO11 FBXO16 FBXO22 FBXO24 FBXO3 FBXO31 FBXO33 FBXO34 FBXO36 FBXO38 FBXO4 FBXO42 FBXO45 FBXO46 FBXO5 FBXO6 FBXW11 FBXW2 FBXW4 FBXW5 FBXW7 FBXW9 FCER2 FCGRT FCHO1
FCHSD2 FCMR FCRL2 FCRL4 FCRLA FCSK FEM1A FEM1B FEZ2 FFAR2 FGD2 FGD6 FGF1 FGF5 FGF9 FGFR1 FGR FH FHIP1A FHIP2A FHL1 FHL2 FHOD3 FIGNL1 FILIP1
FIP1L1 FKBP14 FKBP1A FKBP2 FKBP8 FLI1 FLNA FLNC FLOT1 FLOT2 FLT3LG FLVCR1 FLVCR2 FMC1 FMN1 FMNL1 FMNL3 FMO4 FMO5 FNBP1 FNBP1L FNBP4 FNDC11 FNDC3B FNTA
FNTB FOCAD FOS FOSB FOSL1 FOXD1 FOXK1 FOXK2 FOXN3 FOXO3 FOXRED2 FPGT FRA10AC1 FRAT2 FRG1 FRMD3 FRMD4A FRS2 FRS3 FSAF1 FSCN1 FSD1L FSD2 FSIP1 FSIP2
FTL FTO FTSJ1 FUBP3 FUCA1 FUNDC1 FUOM FUS FUT7 FUT8 FXN FXYD6 FYTTD1 FZD1 G0S2 G3BP2 G6PC3 G6PD GAB2 GABARAP GABARAPL1 GABARAPL2 GABPA GABPB1 GABPB2
GAD1 GADD45B GALC GALE GALK2 GALM GALNT10 GALNT5 GAN GANC GARNL3 GARS1 GAS7 GATAD1 GATAD2A GATAD2B GATC GATM GBA1 GBE1 GBP3 GBP4 GBP6 GCA GCLC
GCLM GCN1 GCNT1 GCSAM GDE1 GDF15 GDI2 GEM GEMIN2 GEMIN6 GEMIN7 GEMIN8 GET4 GFI1 GFI1B GFM1 GFM2 GFY GGACT GGNBP2 GHDC GHRL GIGYF1 GIN1 GINM1
GIPC2 GJA3 GLCCI1 GLDC GLG1 GLIPR1 GLIPR1L2 GLMN GLT8D1 GLTP GM2A GMFB GMPPA GMPPB GMPR GNA12 GNA13 GNAI2 GNAS GNB1 GNB1L GNB2 GNB5 GNE GNG2
GNGT2 GNPAT GNPTG GOLGA3 GOLGA5 GOLGA8M GOLIM4 GOLPH3 GON4L GORAB GORASP1 GORASP2 GOSR1 GOSR2 GOT2 GP1BB GPATCH3 GPATCH8 GPBAR1 GPBP1 GPBP1L1 GPCPD1 GPD1L GPHN GPN1
GPN3 GPNMB GPR107 GPR108 GPR132 GPR137 GPR141 GPR156 GPR160 GPR171 GPR174 GPR18 GPR183 GPR19 GPR33 GPR34 GPR55 GPR63 GPR82 GPR84 GPRC5B GPX1 GPX4 GRAMD1A GRAMD1C
GRAMD2B GRAP2 GRB2 GREB1L GRIA1 GRK4 GRK5 GRK6 GRM8 GRPEL2 GSAP GSDME GSE1 GSK3B GSN GSPT1 GSTCD GSTO1 GSTP1 GTF2A1 GTF2B GTF2F2 GTF2H2C GTF2H3 GTF2H4
GTF2I GTF3C3 GTF3C5 GTPBP1 GTPBP2 GTSF1L GUK1 GUSB GYS1 H1-1 H1-10 H1-2 H1-4 H1-5 H2AC11 H2AC12 H2AC20 H2AC21 H2AC25 H2AC4 H2AC6 H2AC7 H2BC11 H2BC12 H2BC13
H2BC14 H2BC17 H2BC21 H2BC26 H2BC3 H2BC4 H2BC5 H2BC9 H3C1 H4C1 HACD3 HAPSTR1 HARS1 HARS2 HAS2 HASPIN HAUS2 HAVCR2 HAX1 HBD HBS1L HCFC1 HCST HDAC5 HDAC6
HDAC7 HDAC9 HDDC3 HDGF HEATR3 HEATR5A HEBP2 HECTD1 HECTD3 HECW1 HECW2 HEG1 HELQ HELZ HELZ2 HEMGN HEMK1 HERC1 HERC6 HERPUD1 HES1 HES4 HEXA HEXB HEXD
HEXIM1 HEY2 HIC1 HIF1A HIF1AN HIKESHI HILPDA HINT3 HIP1 HIPK2 HIRA HIVEP1 HJV HLA-DMA HLA-DMB HLA-DQA1 HLTF HLX HMBOX1 HMCN1 HMG20A HMGA1 HMGB1 HMGCL HMGN4
HMGXB3 HMGXB4 HMSD HMX3 HNRNPA2B1 HNRNPAB HNRNPC HNRNPH1 HNRNPK HNRNPLL HNRNPUL1 HOMER1 HOMEZ HOOK2 HOPX HORMAD2 HOXB5 HOXC5 HP1BP3 HPS4 HRH1 HROB HSBP1L1 HSD11B1 HSD11B1L
HSD17B1 HSD17B12 HSD17B14 HSD17B4 HSDL2 HSF1 HSF2BP HSP90AB1 HSP90B1 HSPA14 HSPA6 HSPA8 HSPB1 HSPB6 HSPBAP1 HSPE1 HSPE1-MOB4 HSPG2 HSPH1 HTD2 HUS1 HUS1B HYLS1 IAH1 IARS1
ICAM1 ICAM2 ICE2 ID1 ID2 ID3 IDE IDH1 IDH3A IDH3B IER2 IER3 IER5 IER5L IFFO1 IFI16 IFIH1 IFIT1 IFIT2 IFIT3 IFNGR1 IFNLR1 IFT20 IFT38 IFT46
IFT56 IFT81 IFT88 IGBP1 IGF1 IGF1R IGF2BP3 IGF2R IGFLR1 IGHA1 IGHMBP2 IGIP IGKV4-1 IGLV4-60 IGLV4-69 IGLV6-57 IGLV8-61 IKBIP IKZF2 IKZF3 IL12A IL12RB1 IL15 IL15RA IL16
IL17RD IL18R1 IL19 IL1R1 IL2 IL21R IL23R IL2RA IL31RA IL3RA IL4I1 IL6ST IL9R ILDR1 ILF2 ILF3 ILK IMMP2L INAFM2 ING1 ING2 ING3 ING4 ING5 INHBE
INIP INO80B INO80B-WBP1 INO80C INPP5K INPPL1 INSR INTS1 INTS10 INTS12 INTS14 INTS15 INTS4 INTS5 INTU INVS IP6K2 IPCEF1 IPO11 IPO4 IPO7 IPO9 IPPK IQCF2 IQCH
IQGAP2 IRAG2 IRAK1 IRF1 IRF2 IRF2BP1 IRF2BP2 IRF2BPL IRF4 IRF5 IRF6 IRF8 ISG15 ISG20 IST1 ISY1 ITFG1 ITGA1 ITGA2 ITGA3 ITGA4 ITGA7 ITGAE ITGAL ITGAX
ITGB1 ITGB1BP1 ITGB5 ITGB7 ITGB8 ITGBL1 ITPKB ITPR1 ITPRID2 ITPRIP ITSN2 IVNS1ABP IZUMO4 JADE1 JAK1 JAK2 JAK3 JAM2 JAML JCHAIN JKAMP JMJD1C JMJD6 JMY JOSD1
JOSD2 JRK JUN JUNB JUND KANSL1 KANSL1L KANSL3 KAT14 KAT2A KAT5 KAT6A KAT7 KAT8 KATNAL1 KATNAL2 KATNB1 KBTBD2 KBTBD4 KBTBD6 KBTBD7 KCNA7 KCNH8 KCNIP2 KCNJ11
KCNK2 KCNN1 KCNN3 KCNQ5 KCTD1 KCTD17 KCTD18 KCTD20 KCTD5 KCTD6 KDELR2 KDM1A KDM1B KDM2A KDM2B KDM3B KDM6A KDM7A KDSR KHK KIAA0319 KIAA0753 KIAA0930 KIAA1143 KIAA1328
KIAA1755 KIF11 KIF13A KIF14 KIF15 KIF18A KIF21A KIF22 KIF26B KIF2A KIF2C KIF3B KIF5B KIF7 KIF9 KIFBP KIR3DX1 KLF11 KLF13 KLF16 KLF2 KLF6 KLF7 KLHDC2 KLHDC8B
KLHDC9 KLHL17 KLHL18 KLHL20 KLHL22 KLHL27 KLHL30 KLHL40 KLHL41 KLHL5 KLHL6 KLLN KLRD1 KLRF2 KLRG1 KLRK1 KMO KMT2A KMT2B KMT2C KMT2D KMT2E KMT5B KNL1 KNTC1
KPNA4 KPNB1 KRABD2 KRABD3 KRAS KRI1 KRR1 KRT19 KRT7 KRTAP21-3 KY KYNU LAMA3 LAMB1 LAMC1 LAMP1 LAMTOR2 LAMTOR3 LAMTOR5 LANCL1 LARGE1 LARP4B LARP7 LAS1L LASP1
LAT2 LATS1 LBH LBHD1 LCMT1 LCN15 LCOR LDAH LDHA LDLRAD4 LDLRAP1 LEMD2 LEMD3 LEPR LEPROT LEPROTL1 LETM2 LHX3 LIF LIG1 LIG4 LILRB1 LILRB4 LIMA1 LIMD1
LIMK2 LIMS1 LIN54 LIN7C LINC02694 LINC02898 LINS1 LIPH LIPT1 LITAF LLPH LMAN2 LMAN2L LMBR1 LMBRD1 LMF2 LMNA LMNB1 LMO2 LMO7 LMO7DN LNP1 LNPEP LNX1 LNX2
LOC112694756 LOC440313 LONP1 LONP2 LONRF1 LOXL2 LPAR5 LPCAT4 LPIN1 LPP LPXN LRBA LRCH1 LRCH3 LRCH4 LRIF1 LRIG1 LRP12 LRP2BP LRP3 LRP4 LRP5L LRR1 LRRC14 LRRC14B
LRRC23 LRRC28 LRRC32 LRRC34 LRRC36 LRRC37A LRRC37A3 LRRC37B LRRC39 LRRC40 LRRC43 LRRC46 LRRC49 LRRC57 LRRC59 LRRC8A LRRC8C LRRFIP2 LRRK1 LRRK2 LRSAM1 LRWD1 LSG1 LSM11 LSM14A
LSM14B LSM3 LSM5 LSMEM1 LSP1 LSR LTAP1 LTBP1 LTBP2 LTN1 LTV1 LUC7L2 LUC7L3 LY6K LY86 LY9 LY96 LYN LYPD1 LYPLA2 LYRM7 LYSMD1 LYSMD3 LYST LZIC
LZTFL1 LZTR1 LZTS2 M6PR MAB21L3 MACF1 MAD2L2 MADCAM1 MADD MAF1 MAFA MAGOH MAGOHB MAK MAMDC4 MAML2 MAMSTR MAN1A1 MAN1A2 MAN2A1 MAN2A2 MAN2C1 MANBAL MANSC1 MANSC4
MAP1LC3B MAP1LC3B2 MAP2 MAP2K1 MAP2K3 MAP2K5 MAP3K1 MAP3K10 MAP3K12 MAP3K20 MAP3K21 MAP3K5 MAP3K7 MAP3K7CL MAP4K3 MAP4K5 MAPK1 MAPK14 MAPK1IP1L MAPK6 MAPK7 MAPK8IP3 MAPK9 MAPKAP1 MARCHF4
MARCHF5 MARCHF6 MARCHF7 MARCHF8 MARF1 MARK4 MARS1 MAS1 MAST4 MATR3 MAZ MB MBD2 MBD5 MBLAC2 MBNL1 MBP MBTD1 MBTPS2 MCAT MCCC1 MCCC2 MCEE MCIDAS MCM2
MCM4 MCM7 MCM8 MCMBP MCOLN1 MCPH1 MCTP1 MCTP2 MCU MCUB MCUR1 MDC1 MDH1 MDM2 MDM4 MDN1 MDP1 ME1 MEAF6 MECP2 MED13L MED16 MED18 MED20 MED21
MED22 MED23 MED27 MED4 MED6 MEF2A MEF2B MEF2C MEF2D MELK MEMO1 MEPCE METAP1 METTL15 METTL16 METTL18 METTL21A METTL25 METTL3 METTL4 METTL5 METTL8 METTL9 MFAP1 MFF
MFSD6 MGAT1 MGAT4B MGAT5 MGLL MGME1 MIA2 MIB1 MICOS10 MICOS10-NBL1 MICU2 MID1IP1 MIDEAS MIDN MIEF1 MIEN1 MIF4GD MIMS1 MINPP1 MIOS MIPEP MIR1915HG MIS18A MISFA MITD1
MIX23 MKI67 MKKS MKLN1 MKNK2 MKRN1 MKRN2 MKRN2OS MLEC MLLT1 MLLT3 MLLT6 MMP10 MMP24OS MMUT MNAT1 MND1 MNDA MNT MOB3A MOB4 MOG MORC3 MPC1 MPC2
MPHOSPH10 MPLKIP MPP4 MPRIP MPZL3 MRAS MROH1 MROH8 MRPL1 MRPL10 MRPL12 MRPL14 MRPL15 MRPL17 MRPL20 MRPL21 MRPL3 MRPL30 MRPL38 MRPL39 MRPL40 MRPL44 MRPL49 MRPL50 MRPL52
